Compound: GSK1645872A
Species: Homo sapiens
Database: Probes & Drugs

Targets (31):
- ABL1 (ABL proto-oncogene 1, non-receptor tyrosine kinase): inhibitor; biochemical pActivity 6.13
- ABL2 (ABL proto-oncogene 2, non-receptor tyrosine kinase): inhibitor; biochemical pActivity 6.78
- ARAF (A-Raf proto-oncogene, serine/threonine kinase): inhibitor; biochemical pActivity 5.81
- BCR (BCR activator of RhoGEF and GTPase): inhibitor; biochemical pActivity 6.0
- BMPR1B (bone morphogenetic protein receptor type 1B): inhibitor; biochemical pActivity 6.21
- BRAF (B-Raf proto-oncogene, serine/threonine kinase): inhibitor; biochemical pActivity 6.14; cellular pActivity 8.15
- BUB1 (BUB1 mitotic checkpoint serine/threonine kinase): inhibitor; biochemical pActivity 6.22
- CDK16 (cyclin dependent kinase 16): inhibitor; biochemical pActivity 6.37
- CDK17 (cyclin dependent kinase 17): inhibitor; biochemical pActivity 6.21
- CDK2 (cyclin dependent kinase 2): inhibitor; biochemical pActivity 6.04
- CDK4 (cyclin dependent kinase 4): inhibitor; biochemical pActivity 5.82
- CDK5 (cyclin dependent kinase 5): inhibitor; biochemical pActivity 6.38
- CDKL5 (cyclin dependent kinase like 5): inhibitor; biochemical pActivity 5.78
- COQ8A (coenzyme Q8A): inhibitor; biochemical pActivity 6.24
- EGFR (epidermal growth factor receptor): inhibitor; biochemical pActivity 6.15
- EIF2AK3 (eukaryotic translation initiation factor 2 alpha kinase 3): biochemical pActivity 8.15
- EPHB6 (EPH receptor B6): inhibitor; biochemical pActivity 5.91
- FLT4 (fms related receptor tyrosine kinase 4): inhibitor; biochemical pActivity 5.85
- GAK (cyclin G associated kinase): inhibitor; biochemical pActivity 6.25
- GRK2 (G protein-coupled receptor kinase 2): inhibitor; biochemical pActivity 6.03
- LCK (LCK proto-oncogene, Src family tyrosine kinase): inhibitor; biochemical pActivity 5.98
- LIMK1 (LIM domain kinase 1): inhibitor; biochemical pActivity 6.95
- LIMK2 (LIM domain kinase 2): inhibitor; biochemical pActivity 6.5
- MAP3K20 (mitogen-activated protein kinase kinase kinase 20): inhibitor; biochemical pActivity 6.07
- PLK4 (polo like kinase 4): inhibitor; biochemical pActivity 6.48
- PRKD2 (protein kinase D2): inhibitor; biochemical pActivity 6.75
- PRKD3 (protein kinase D3): inhibitor; biochemical pActivity 6.64
- RIPK2 (receptor interacting serine/threonine kinase 2): inhibitor; biochemical pActivity 6.27
- RIPK3 (receptor interacting serine/threonine kinase 3): inhibitor; biochemical pActivity 6.42
- TNK1 (tyrosine kinase non receptor 1): inhibitor; biochemical pActivity 6.44
- YES1 (YES proto-oncogene 1, Src family tyrosine kinase): inhibitor; biochemical pActivity 6.49
